# EM-2

Organism: Homo sapiens
Source: Harmonizome dataset COSMIC Cell Line Gene CNV Profiles
Set type: cell line
Association: gene-cell line associations by copy number variation of gene across cell lines
Measurement: copy number variation by microarray

disease: leukemia, chronic myeloid (Cell Line Ontology, CLO_0002922)

Low copy number (16):
- ZNF705G (zinc finger protein 705G)
- IFNK (interferon kappa)
- C9orf72 (C9orf72-SMCR8 complex subunit)
- EQTN (equatorin)
- MOB3B (MOB kinase activator 3B)
- REXO6P (RNA exonuclease 6, pseudogene)
- LRRC19 (leucine rich repeat containing 19)
- CAAP1 (caspase activity and apoptosis inhibitor 1)
- PLAA (phospholipase A2 activating protein)
- TEK (TEK receptor tyrosine kinase)
- IFT74 (intraflagellar transport 74)
- ZNF705B (zinc finger protein 705B)
- LOC100506422
- TUSC1 (tumor suppressor candidate 1)
- IZUMO3 (IZUMO family member 3)
- ELAVL2 (ELAV like RNA binding protein 2)
